# C1QTNF9

Organism: Homo sapiens
Source: Enrichr library BioPlex 2017
Set type: proteins that physically interact with the named protein or belong to its complex
Resource: http://bioplex.hms.harvard.edu/

Genes (13):
- C1QL1 (complement C1q like 1)
- C1QTNF9B (C1q and TNF related 9B)
- COL14A1 (collagen type XIV alpha 1 chain)
- COL18A1 (collagen type XVIII alpha 1 chain)
- COL2A1 (collagen type II alpha 1 chain)
- COL6A1 (collagen type VI alpha 1 chain)
- COL6A2 (collagen type VI alpha 2 chain)
- COLGALT2 (collagen beta(1-O)galactosyltransferase 2)
- DHRS4 (dehydrogenase/reductase 4)
- OGA (O-GlcNAcase)
- P3H3 (prolyl 3-hydroxylase 3)
- PHKA1 (phosphorylase kinase regulatory subunit alpha 1)
- TSNAX (translin associated factor X)
